Organism: Homo sapiens
Source: Harmonizome dataset NURSA Protein Complexes
Set type: protein complex
Association: protein-protein complex associations by identification of protein in complex recovered using IP-MS
Measurement: protein complex by immuno-precipitation followed by mass spectrometry

Genes (259):
ACTB, ACTC1, ACTL6A, AHCTF1, AKAP9, ALDOA, ALYREF, ANLN, ANXA2, ARHGEF2, ARID4B, BAG2, BCAS2, BMS1, BRWD3, C4B, CAST, CCAR1, CCAR2, CCT6A, CDC16, CDC23, CDC42BPB, CDC5L, CHD4,
CHD7, CHEK1, CKAP5, CLASP1, CLASP2, CLTC, CNOT1, CNOT9, CPSF1, CPSF2, CPSF3, CPSF4, CPSF6, CPSF7, CSF1R, CSTF1, CSTF2, CSTF2T, CSTF3, CUL5, DDB1, DDIT4, DDX17, DDX21, DDX3X,
DDX3Y, DDX46, DDX5, DDX52, DHX15, DHX9, DIDO1, DNAJB1, DNTTIP1, DSP, EEF1A1, EEF1A2, EEF1G, EFTUD2, EIF2S1, EIF4A2, EIF4A3, ELAVL1, ENO1, EP400, EPRS1, ESF1, EXOSC10, EXOSC6, FCHSD2,
FIP1L1, GAPDH, GATAD2A, GATAD2B, GPD1L, GTF2I, GTF3C2, GTF3C3, GTF3C5, GTSE1, H1-1, H1-3, HCFC1, HDAC1, HDAC2, HNRNPA1, HNRNPC, HNRNPD, HNRNPH2, HNRNPK, HNRNPM, HNRNPR, HNRNPU, HNRNPUL1, HNRNPUL2,
HSP90AA1, HSP90AB1, HSP90B1, HSPA1B, HSPA1L, HSPA5, HSPA6, HSPA8, HSPA9, HSPB1, ILF2, ILF3, JUP, KDM1A, KHDRBS1, KIF11, KIF23, KIF26A, KIFC1, KPNB1, LDHA, LDHB, LILRB2, LMNA, LMTK1,
MATR3, MBP, MKI67, MOCOS, MTREX, NACA, NAT10, NCOR1, NDRG1, NIBAN2, NOLC1, NONO, NOP2, NOP56, NOP58, NPAT, NPM1, NUCLEOLIN, NUDT21, NUMA1, NUP153, NUP35, P3H1, P4HA1, P4HB,
PABPC1, PABPC4, PARP1, PCBP1, PCBP2, PCLO, PGK1, PHF3, PNO1, POLDIP3, PPP1CB, PRDX1, PRDX2, PRPF6, PRRC2A, PRRC2C, PUF60, RACGAP1, RANGAP1, RBM10, RBM14, RBM15, RBM39, RBMXL1, REV1,
RFC2, RFC3, RFC4, RFX5, RIF1, RPL10, RPL10A, RPL13, RPL13A, RPL14, RPL17P39, RPL18, RPL18P4, RPL19, RPL29, RPL3, RPL4, RPL6, RPL7, RPL7A, RPL8, RPLP0, RPRD2, RPS2, RPS3,
RPS3A, RPS4Y1, RPS6, RPS8, RPS9, RUVBL1, RUVBL2, SART1, SCYL1, SEC16A, SEMA4G, SEPTIN2, SEPTIN9, SF3A1, SF3B1, SFPQ, SHMT2, SKI, SKIL, SLTM, SMARCA1, SMARCB1, SMARCC2, SNRNP200, SNW1,
SRPRB, SRRM1, SRRM2, SRRT, SRSF7, STRN, SYMPK, TAF10, TARDBP, TFG, TKT, TOP1, TOP2A, TOP2B, TOP3A, TOPBP1, TRIM28, TUBA1B, TUBA3E, TUBB, TUBB4B, U2AF1, UBA1, USO1, VIM,
VPS13A, WDR33, WDR5, YBX1, YWHAE, YWHAG, ZC3HAV1, ZCCHC8, ZNF148

Gene set: BL8233 (TOP3A)
